Gene set: MEG01
Species: Homo sapiens
Database: Harmonizome dataset CCLE Cell Line Gene Expression Profiles
Set type: cell line
Association: gene-cell line associations by differential expression of gene across cell lines
Measurement: gene expression by microarray

High expression (599):
PRR9, LOC100505664, ZC3H15, MIER2, CR1L, LYVE1, MTPAP, TRMT1, SLC25A6, SERBP1, WRN, GTPBP6, TANC1, POLR2A, COA7, DHX34, STON2, POLR3E, REXO4, DDX3Y, CFAP161, TTTY14, ANKLE1, CLCA1, SPMIP2,
ANKRD34C, TAL1, ERCC2, LOC100506071, LEPR, ERMAP, DIAPH1, SURF6, FOXB1, ZNF134, ASF1A, DDX49, TRMT10C, SRSF11, GEMIN5, ASMTL, TYW3, IFNK, CRADD, SGCZ, ESRRB, MRM3, ZNF480, ZNF614, HBBP1,
KIF25, SLC66A1LP, SEPHS2, ZNF584, RAB6B, RBBP6, ELOF1, MRPL16, RPS4Y1, CTNNBL1, DCAF4, FAM89A, ANKRD55, RFESD, TPTE, KXD1, HBG2, RUVBL2, MTSS1, POLR3D, PRKCB, PRG3, ARMC6, SLC18A2, LOC339166,
IL40, SLC4A1, TUBB1, HBQ1, ST3GAL2, MS4A2, MRPS2, PLAC8L1, ASIC4, HBM, LOC100505658, UBE3D, TAF9, FAM117A, KTI12, HBE1, TRDN, SLC22A14, P2RY1, SPEM2, ZNF544, TGFB1, GTF3C4, BLOC1S3, RRN3,
MOB3B, DMTN, KYAT3, C5AR2, LYL1, HSF1, ANK1, TGFBRAP1, KLF1, PKLR, GCDH, UBAC1, ZNF234, LOC100506403, HMBOX1, HDX, GTF2B, VPS33B, OSM, SERPINA12, ZZZ3, ENPP3, TMEM242, GEMIN7, NOP9,
GNG5, LOC100505811, ZNF667, ABHD16A, SAMSN1, PCYT2, ZNF473, DCTN5, GART, KCNH2, TBPL1, LOC100130964, TYW2, HPGD, CLIC2, STRIP1, ZBED1, MAK16, WDR93, ALAS2, CA1, JUND, HBB, PTPN7, CYP7A1,
EQTN, PDCD2, ZSCAN32, ZNF835, SPIN4, TMEM121, PCYT1B, ACSM1, PDSS1, SIN3B, UBA52, CD33, GLMN, PMPCA, ZNF574, TMEM91, DR1, SRRD, ELK1, TAF2, KIAA1586, MIER1, CHMP7, ZBTB45, HEMGN,
ALDH8A1, SLC25A37, RHD, FLJ32955, LOC401134, ZNF175, GP6, PPAN, NFE2, LOC339352, TPSG1, PTGER3, FIZ1, USP36, TDO2, ZNF696, UROD, ADPRS, WAC, GRK6, ZFY, AGO2, FKBPL, RPP40, ZNF521,
FDX2, CCDC137, PIK3C3, HBS1L, NGDN, HMBS, KDM5D, CD300C, SDAD1, PWP2, MLLT1, DDX31, AKAP17A, FOXD2, RHAG, TOE1, TFR2, EIF5B, GYPE, TLR8-AS1, SYCP1, GYPA, MRPS15, GLRA3, GRWD1,
MGAT3, FPR3, ZDHHC14, DNAJA4, TMEM69, SPP2, EPOR, TAMM41, YRDC, LOC643201, SLC25A21, TTLL9, GSDMC, FASTKD5, TTC7B, ZC3H3, STARD8, GBP4, ZNF598, WDR36, LIPE, RUFY1, NARF, LIPT1, DHRSX,
ALDH16A1, MS4A4A, ADD2, NDUFAF8, ZNF564, INTS9, HSPA4, ZNF266, RBM12B-AS1, ADAM32, CHST2, ERICH1, TRAPPC9, JRK, CFAP45, CBX2, ERVMER34-1, PARS2, ZBTB9, ZNF420, RPS6KB1, AARS2, LCP2, GYPB, GEMIN4,
TRDC, GATA1, SOCS2, USP15, FAM124B, ADRA1A, TMEM161A, C8orf82, ICAM2, RHCE, USP10, KEAP1, ZNF317, GRAP2, ZNF283, MS4A6A, XPO7, CLC, VCPIP1, KANSL3, DYRK3, BMX, C1orf216, ATF7IP2, ZNF778,
HDC, LAT, MCF2, ESR2, LINC01590, ZMYND8, CDYL, ZNF526, KIAA0586, NHLRC4, MINPP1, APOL4, KLHL18, STAB1, DCAF4L1, WDR3, FAM47A, FAM171B, USE1, DEFA4, CCDC169, GBP5, MAF1, TESPA1, TIMM29,
ZNF383, DCAF4L2, IMP3, CTR9, MED26, ZNF350, RNMT, SPATC1L, PPP6R1, CD68, IGLV3-1, LOC100507443, HTN3, LDB1, KLHL1, KPLCE, NAP1L5, MRAP2, ZNF600, TIMM44, CSN1S1, MRPL4, FHL3, UTY, LMO2,
LYRM4, AGO3, THAP1, OR7C1, MYL4, NUDT19, CMTM5, WDR45, SPTBN2, SMG8, ITGA2B, ORC3, FCER1A, UTP15, RGS6, LRRC8D, ZNF285, EPB42, CHERP, ZNF670, MBOAT7, UPF1, CRYBA4, NUP214, GYPC,
MRPL37, NOP58, SH2D4B, SLC39A3, GPR158, VWDE, SNUPN, CPPED1, STXBP5, RFXANK, DDB1, MMACHC, MRPS12, PPIH, IL12RB2, DDX20, ADGRG7, TIGD5, REEP4, STIL, TREML1, WDR89, YDJC, OSBP2, YY1,
KEL, CNRIP1, TIMM10B, CABP7, GNL2, TMCO6, ENC1, ZNF814, FBXL12, BCAT2, ATP13A5, FCGR2B, PPOX, ZC3HAV1L, DEDD2, MYO16, LTV1, CBFA2T3, BTNL9, ITGAM, BRD4, APOC1, TEX2, WT1-AS, CEP76,
U2AF2, AFG2A, ANKFN1, ABCF1, ICAM4, ARRDC2, ACSBG1, CSNK1D, LRFN4, PLA2G6, APOE, GFRA4, RIOK1, MPIG6B, DDX28, OGFOD3, GTF2H1, GMPR, ZFP41, LPAR5, HPSE2, GPR63, WARS2, CCNG1, MAD2L1BP,
TRMT61A, TPST2, CCDC33, C5orf63, FAM32A, RBM27, WDR83OS, MUC15, R3HCC1, WDR12, ZNF324B, ZFYVE1, FAM187B, RPF1, POLR1C, IL5, NLRP5, RBMXL1, LOC729164, DUS3L, GFI1B, THRB, TXLNGY, NUP62, MRPL10,
LOC100506289, FAAP100, ARL5A, SLC10A4, NSMCE2, GFM2, NTRK1, ZNF672, CACNG3, H3C4, SETD4, MFNG, ZNF85, ZNF136, ZNF302, PTRH2, FXN, RPTOR, MYLK4, FARSA, PRDM13, NBAS, NT5DC4, CSF1, GAL,
TRIM6, RANBP3, HTR1F, RXFP1, DNAAF2, PLPP7, STK40, CCR4, FBXO25, AQP10, FAM110D, IL18RAP, ZNF8, CPOX, GABRG3, NTN3, FARS2, ZKSCAN3, FASN, EIF1AY, ZSCAN5A, MRPL12, TSSK4, LONP1, ZNF160,
TFRC, C1orf50, NAPRT, TIMM8A, H1-2, TCF15, SLC16A9, SACK1A, BSDC1, H2BC3, SLC38A12, SOCS1, FAM81B, C8orf33, RNF130, ZNF529, PRMT2, LRRC40, CHST10, ZNF468, MCRIP1, FER, SNORA74A, ICAM5, SCAND3,
ACP3, CACNA1I, SOD1, NAT9, AMMECR1, GLYATL2, SPACA1, AGPAT4-IT1, FBL, ATXN7L2, ZNF146, SIGLEC6, PKDREJ, KDR, FAM30A, NDUFA10, SLC27A5, CLVS2, KRT79, RPAP2, STRA13, EGLN3, HRH3, AGPAT5, BLOC1S4,
SUCNR1, TMEM217, PARD3B, LINS1, CRISP2, RYR3, UBALD1, DNTTIP2, XPO6, HDAC7, CSPP1, BTK, ZNF211, PIP4K2A, HTRA2, RYBP, ZNHIT6, CASP12, LOC100507516, MAPT-AS1, MBL1P, SLC25A42, HAS1, RCL1

Low expression (153):
G3BP1, PPP4R2, ARCN1, CTNNBIP1, AK1, LOC100507534, FAM149B1, RAB1A, DLEU1, ABHD15, AGTRAP, SEC61A2, IL12B, NPTN, EEIG1, ARL3, SAMD8, ZDHHC20, UGT2B17, NDRG3, EN2, CMTM6, MAS1, CLDN9, ZC2HC1B,
SNX27, CAMK2D, EBLN2, P4HA1, FBXW4, ARHGAP12, SLC12A2, OVOL3, ZMYND12, ANKRD60, REEP3, SMR3A, PGLYRP1, PGM1, UBE2D1, SESTD1, PM20D2, UBE2C, SERTM1, SMURF1, SPAG17, FLJ37201, RBM20, DCST2, CIMIP2B,
HSDL2, FGF21, SPTBN1, SLC17A5, MS4A5, PIP5K1C, RAB14, PREPL, MMP27, DYNLT2B, PLCG1, CNTNAP1, SMIM14, POGLUT3, CLSTN1, CPEB2, GRPR, SNX30, FAM177A1, ERP29, STX12, LCOR, UBTD2, DLG1, EGLN1,
DUSP8, ERLIN1, CUEDC2, AP3M1, VPS26A, MBL2, MAP3K2, ITPR3, SUMF2, SPTAN1, ANAPC16, IL33, DNAJB2, KCMF1, LINC01587, ZBTB41, LZTS2, LOC100130219, HOXB8, FRS3, PBX3, PPP3CB, ACOT12, SPOPL, SFXN2,
ZBTB7C-AS2, VIT, SGPL1, LOC647323, LOC286114, IL17RA, DPEP1, PELI3, OLFML2A, POU5F1P3, DUOX2, APLP2, SLC25A31, IFT80, DHTKD1, PDIA4, SEC22A, SSR2, TRIOBP, TAS2R16, EPB41L1, LOC100507140, CMC4, CCR8, UGDH,
DENND10P1, PCNX1, AKTIP, ISLR, TIGD3, NAP1L1, MYO1H, TPPP3, SOST, KIF5B, SAP30L, MAP3K12, DMXL2, RFX6, YWHAE, RNFT2, CEP170B, ANXA7, ADM, CAMK2G, SDHC, GDI1, COX15, MMP15, SEPTIN9,
RTKN, PCBP4, IRF5
